# TETRAHYDROZOLINE HYDROCHLORIDE

Organism: Homo sapiens
Source: DGIdb

Targets (7):
- ADRA1A (adrenoceptor alpha 1A): agonist; ChEMBL
- ADRA1B (adrenoceptor alpha 1B): agonist; ChEMBL
- ADRA1D (adrenoceptor alpha 1D): agonist; ChEMBL
- ADRA2A (adrenoceptor alpha 2A): agonist; ChEMBL
- ADRA2B (adrenoceptor alpha 2B): agonist; ChEMBL
- ADRA2C (adrenoceptor alpha 2C): agonist; ChEMBL
- TAAR1 (trace amine associated receptor 1): DTC
